# mmu-miR-7058-3p

Organism: Mus musculus
Source: DIANA-TarBase v9

Targets supported by HITS-CLIP (1):
Sem1
